nuclear exosome (RNase complex)
Candida tropicalis MYA-3404, Gene Ontology annotations

A ribonuclease complex that has 3-prime to 5-prime processive and distributive hydrolytic exoribonuclease activity and endoribonuclease activity, producing 5-prime-phosphomonoesters. Participates in a multitude of cellular RNA processing and degradation events preventing nuclear export and/or translation of aberrant RNAs. Restricted to processing linear and circular single-stranded RNAs (ssRNA) only. RNAs with complex secondary structures may have to be unwound or pre-processed by co-factors prior to entering the complex, esp if the 3-prime end is structured.

Identifier: GO:0000176
Synonyms: eukaryotic exosome multienzyme ribonuclease complex; nuclear exosome (ribonuclease complex); nuclear exosome multienzyme ribonuclease complex
Parent terms: is a exosome (RNase complex); is a nuclear protein-containing complex; part of nuclear lumen
Aspect: cellular component
Evidence codes: IEA electronic annotation

Genes annotated directly (1):
- RRP6 (exosome nuclease subunit): part of, IEA
